Organism: Homo sapiens
Source: Alliance of Genome Resources disease annotations
Evidence codes: IAGP association of genotype and phenotype

Associated genes (1):
- MPZ (myelin protein zero): implicated, IAGP

Disease: Charcot-Marie-Tooth disease type 2J
A Charcot-Marie-Tooth disease type 2 characterized by hearing loss and pupillary abnormalities and has material basis in heterozygous mutation in the myelin protein-zero gene (MPZ) on chromosome 1q23.
Identifier: DOID:0110157
Synonyms: axonal Charcot-Marie-Tooth disease type 2J; Charcot-Marie-Tooth disease type 2 with hearing loss and pupillary abnormalities; Charcot-Marie-Tooth neuropathy type 2J; CMT 2J; CMT2J
Parent terms: is a Charcot-Marie-Tooth disease type 2; is a autosomal dominant disease; is a sensorineural hearing loss
